Organism: Homo sapiens
Source: ChEA3 tissue library, colon
Content: genes co-expressed with the factor in samples of this tissue

Co-expressed genes (300):
MTMR11, CGN, MGLL, MYO7B, TJP3, HNF4A, SGK2, PTK6, VIPR1, MISP, RAPGEFL1, MYO15B, PTPRH, USH1C, SLC17A4, APPL2, EPS8L3, ABCC3, AOC1, CYP4F12, CAPN5, PLEKHA7, VILL, RETSAT, INAVA,
PLEKHG6, HHLA2, CDKN2B, MYO1A, HEPH, PAQR8, VDR, GBA2, SMPD3, GUCY2C, TTC22, PLA2G4F, ACSS2, DQX1, TMEM37, TDP2, SLC22A23, MYH14, PLEKHH1, SLC22A5, PLEKHA6, PRR15, GALNT12, ERBB3, TRAK1,
MARVELD3, MYO1D, RAVER2, PHYKPL, RBM47, SHROOM1, KCNK5, EPHX2, IGSF9, CNNM4, TMEM45B, BICDL2, FXYD3, SLC44A4, SCNN1A, SLC35D2, TSPAN3, AHCYL2, ADCY6, NHSL3, ABHD17C, MAPK13, MAST2, KLC4, MEP1A,
GPA33, CTNND1, LYPD8, CDHR2, CLDN7, INPP5J, HDHD3, LLGL2, PADI2, LRRC1, CORO2A, STAP2, TMEM253, CCDC68, BTNL8, BAIAP2L2, EPHA10, AKR7A3, MGAT4B, SOWAHA, CDH17, LRRC66, DNM2, CLCN2, KIF13B,
CDC50B, LGALS4, MOB3B, TPRN, SACK1E, COBL, IHH, CKMT1A, FZD5, EPCAM, SEMA4G, PLCD3, CAMK2N1, ST14, LIPH, HSD17B11, TMPRSS2, RIPK3, PCDH1, VAV3, AKR1B10, PAPSS2, GRAMD4, CLRN3, MST1R,
ANO10, CMBL, SPINT1, GNA11, MVP, NHERF4, B4GALNT3, DGAT1, GPD1L, CLIC5, GSDMB, MMP15, DTX4, MAOA, TMEM184A, AKAP19, AKAP1, SLC35D1, CDH1, CDS1, SH3BGRL2, HECTD3, C1orf115, TMCC3, TMEM236,
ABHD3, SRI, PRR5L, CHP2, SLC67A1, TRPM4, ARHGEF16, ANKRD9, CASP7, NIPAL2, CHP1, PAFAH2, ZFYVE28, PIGZ, CHAD, FMO5, ERBB2, CDHR5, ACVR1B, ALS2CL, PDCD4, RNF103, HSD11B2, EPS8L2, BDH1,
GRTP1, MOGAT3, A1CF, PLS1, TPMT, TEP1, ACOX1, IL22RA1, KRT20, MIA2, ZBTB7B, NEK3, SLC6A7, CPT1A, LGR4, UGP2, TMEM54, IRF6, TP53I3, VSIG2, CD164, AMN, RALGPS1, SPIRE2, GUCA2A,
SH3RF2, PLCD1, SRC, DAB2IP, TPCN1, C1orf21, LDHD, KIF16B, NAPEPLD, SLC9A1, FHDC1, HOOK2, MOGAT2, SLC46A3, PHLPP2, PACSIN2, SUCLG2, PPP1R14D, TFCP2L1, NOL4L, VSIG10, CES3, PTPRR, PIK3C2B, TST,
MIER3, ABO, CDC42BPG, ABR, DYRK2, CLMN, B3GNT3, URGCP, ANO9, TRIM36, IL17RE, KRCC1, PITPNM3, EPB41L4B, PAG1, CLDN23, MBOAT1, LRRC31, MACIR, ZDHHC3, CDX1, CA12, TOX3, GRAMD2B, ABCA5,
INF2, PDE8A, TMIGD1, LRRC19, PRSS12, MINK1, MAPK3, ATP1A1, BCL2L15, KHNYN, SERINC2, XK, PTPRF, HSD17B2, MYO5B, RFLNA, GOLM1, BAIAP2L1, ZFYVE27, ACSL5, MCU, CANT1, KIAA1671, TRPM6, MPST,
WSCD1, HIGD1A, DSC2, ACAA1, GPBP1L1, USP54, PKIB, CACFD1, ELF3, SCIN, CHPT1, ATP1B1, LGALS9C, DOP1B, CAPN8, DHDDS, RPS6KA1, RAB11FIP1, SLC35B3, PDCD6IP, TINAG, CD2AP, PLAC8, RORC, PEX11A

Transcription factor: NR1I2 (nuclear receptor subfamily 1 group I member 2)
